Set: PKCE
Species: Homo sapiens
Database: Harmonizome dataset Kinase Library Serine Threonine Kinome Atlas
Description: protein kinase C, epsilon. Protein kinase C (PKC) is a family of serine- and threonine-specific protein kinases that can be activated by calcium and the second messenger diacylglycerol. PKC family members phosphorylate a wide variety of protein targets and are known to be involved in diverse cellular signaling pathways. PKC family members also serve as major receptors for phorbol esters, a class of tumor promoters. Each member of the PKC family has a specific expression profile and is believed to play a distinct role in cells. The protein encoded by this gene is one of the PKC family members. This kinase has been shown to be involved in many different cellular functions, such as neuron channel activation, apoptosis, cardioprotection from ischemia, heat shock response, as well as insulin exocytosis. Knockout studies in mice suggest that this kinase is important for lipopolysaccharide (LPS)-mediated signaling in activated macrophages and may also play a role in controlling anxiety-like behavior. [provided by RefSeq, Jul 2008] (NCBI Entrez Gene Database, 5581)
Set type: kinase
Association: substrate-kinase associations from high-thorughput phosphoproteomics data
Measurement: protein phosphorylation by PSPA

Genes (100):
- IL2RA (interleukin 2 receptor subunit alpha)
- ARHGAP35 (Rho GTPase activating protein 35)
- VDR (vitamin D receptor)
- NCF4 (neutrophil cytosolic factor 4)
- TNNI3 (troponin I3, cardiac type)
- BTK (Bruton tyrosine kinase)
- PRICKLE3 (prickle planar cell polarity protein 3)
- EGFR (epidermal growth factor receptor)
- RNF217 (ring finger protein 217)
- SEPTIN2 (septin 2)
- PLEK (pleckstrin)
- HEXIM1 (HEXIM P-TEFb complex subunit 1)
- ORAI1 (ORAI calcium release-activated calcium modulator 1)
- PLXNB1 (plexin B1)
- ZFYVE26 (zinc finger FYVE-type containing 26)
- DDX20 (DEAD-box helicase 20)
- UBE2O (ubiquitin conjugating enzyme E2 O)
- LEMD2 (LEM domain nuclear envelope protein 2)
- GANAB (glucosidase II alpha subunit)
- TACC2 (transforming acidic coiled-coil containing protein 2)
- ATF1 (activating transcription factor 1)
- TRA2A (transformer 2 alpha homolog)
- H2BC3 (H2B clustered histone 3)
- MARCKSL1 (MARCKS like 1)
- SOX9 (SRY-box transcription factor 9)
- SRSF7 (serine and arginine rich splicing factor 7)
- RASAL3 (RAS protein activator like 3)
- CDC42BPA (CDC42 binding protein kinase alpha)
- CRYBG1 (crystallin beta-gamma domain containing 1)
- FRMD4B (FERM domain containing 4B)
- GATA1 (GATA binding protein 1)
- ADD3 (adducin 3)
- ADD2 (adducin 2)
- ADD1 (adducin 1)
- LDB1 (LIM domain binding 1)
- TRPC1 (transient receptor potential cation channel subfamily C member 1)
- PLEKHA5 (pleckstrin homology domain containing A5)
- CENPA (centromere protein A)
- S1PR1 (sphingosine-1-phosphate receptor 1)
- SRSF2 (serine and arginine rich splicing factor 2)
- AKAP5 (A-kinase anchoring protein 5)
- NEO1 (neogenin 1)
- P2RY2 (purinergic receptor P2Y2)
- ERBB2 (erb-b2 receptor tyrosine kinase 2)
- SHC1 (SHC adaptor protein 1)
- ARHGAP9 (Rho GTPase activating protein 9)
- MAPKAP1 (MAPK associated protein 1)
- PA2G4 (proliferation-associated 2G4)
- TACSTD2 (tumor associated calcium signal transducer 2)
- ACAP1 (ArfGAP with coiled-coil, ankyrin repeat and PH domains 1)
- PTPN12 (protein tyrosine phosphatase non-receptor type 12)
- AEBP2 (AE binding protein 2)
- RASGRP3 (RAS guanyl releasing protein 3)
- PHF2 (PHD finger protein 2)
- PEBP1 (phosphatidylethanolamine binding protein 1)
- ANKRD33B (ankyrin repeat domain 33B)
- MIDEAS (mitotic deacetylase associated SANT domain protein)
- PRM2 (protamine 2)
- SUPT16H (SPT16 homolog, facilitates chromatin remodeling subunit)
- DUOX1 (dual oxidase 1)
- DAPK3 (death associated protein kinase 3)
- CHERP (calcium homeostasis endoplasmic reticulum protein)
- DSP (desmoplakin)
- ZCCHC17 (zinc finger CCHC-type containing 17)
- KDM1A (lysine demethylase 1A)
- FHOD1 (formin homology 2 domain containing 1)
- SYT6 (synaptotagmin 6)
- ILF3 (interleukin enhancer binding factor 3)
- NSD2 (nuclear receptor binding SET domain protein 2)
- CYTH2 (cytohesin 2)
- AGAP3 (ArfGAP with GTPase domain, ankyrin repeat and PH domain 3)
- SRSF10 (serine and arginine rich splicing factor 10)
- FGG (fibrinogen gamma chain)
- ABCB1 (ATP binding cassette subfamily B member 1)
- MAP3K11 (mitogen-activated protein kinase kinase kinase 11)
- GRIN1 (glutamate ionotropic receptor NMDA type subunit 1)
- RALA (RAS like proto-oncogene A)
- KCNK12 (potassium two pore domain channel subfamily K member 12)
- FOXG1 (forkhead box G1)
- NUMB (NUMB endocytic adaptor protein)
- NOLC1 (nucleolar and coiled-body phosphoprotein 1)
- FXYD1 (FXYD domain containing ion transport regulator 1)
- GRM7 (glutamate metabotropic receptor 7)
- TWIST1 (twist family bHLH transcription factor 1)
- MYL9 (myosin light chain 9)
- SPN (sialophorin)
- KCNH2 (potassium voltage-gated channel subfamily H member 2)
- LIMK2 (LIM domain kinase 2)
- NOP56 (NOP56 ribonucleoprotein)
- NOP2 (NOP2 nucleolar protein)
- SRRM2 (serine/arginine repetitive matrix 2)
- KCNK9 (potassium two pore domain channel subfamily K member 9)
- MARCKS (myristoylated alanine rich protein kinase C substrate)
- COIL (coilin)
- REV3L (REV3 like, DNA directed polymerase zeta catalytic subunit)
- PITPNB (phosphatidylinositol transfer protein beta)
- MTCL2 (microtubule crosslinking factor 2)
- INCENP (inner centromere protein)
- IFI16 (interferon gamma inducible protein 16)
- CREB1 (cAMP responsive element binding protein 1)
